Organism: Homo sapiens
Source: ChEA3 tissue library, hematopoietic
Content: genes co-expressed with the factor in samples of this tissue

Co-expressed genes (300):
EMP2, FGFR1OP2P1, RP11-313C15.2, SPPL2A, A2ML1, RP11-212J19.1, RP3-481F12.1, TCP11X3P, RP3-431P23.2, RGMA, TYRO3, STX1B, FAM166AP1, ZFP41, COLEC12, RP11-467J12.3, RP1-263J7.2, MAGEE2, USHBP1, NR1I3, P2RX5-TAX1BP3, AC073065.3, CYP2B6, ADAM3A, KCNH6,
SBF1P1, PDE6A, DACT3, DNAJC22, BORCS8, OSBPL7, ABTB2, CTD-3187F8.15, C5AR2, SYTL2, SLC7A14, CHRNA5, UCMA, SPATA31A7, RPL17P35, AC016712.1, TSLIG3C, ADCY2, CA5A, RP11-497H16.7, KIAA2012, SLC14A2, RP11-696F10.1, AC012497.2, DNAI4,
ZNF554, CTD-2028E8.1, SSTR2, UNC80, C4orf36, ERBB2, CFAP221, TCF23, PKNOX1, RP11-111M22.2, PLPP2, DENND2C, ZNF793, RP11-536C10.3, PGM5P2, GALR1, GSDMA, ZNF674, L2HGDH, OOSP1P2, ACVRL1, GGT8P, DRAXIN, DENND2A, ADAMTS4,
CHST6, TERB1, ARHGAP8, PTPN3, RP13-130D24.1, TSPAN10, RIMS2, PDE4C, PSPN, NKAP, ZBTB8B, CYP11A1, KIR3DX1, C2orf92, STOML1, ADAMTSL2, MOGAT3, CCDC30, MS4A10, SCD5, SANBR, RP11-157E21.3, RP4-551E13.2, OR2BH1P, NUGGC,
TPD52L1, ASTN1, RP11-441A11.1, RP11-776A13.4, OR11N1P, GLYATL3, KCTD9P6, KRT18P4, PTCD2P2, ZNF382, KCNJ12, RP11-10A2.1, RPL32P35, ZSWIM1, RP11-46H11.2, ZFR2, AC005033.6, ADAMTSL3, AL023806.1, MAP3K15, CYP3A43, IGHVII-30-43, FEZ1, WDR64, SYNPO2L,
PAGE3, FAM228B, PKD1L2, CTNNA2, TMEM52B, DSCAM, MSANTD1, GTF2IRD1, ENO3, MTND6P13, RP11-333E13.4, RP11-508N12.3, ELOC, TFAP4, TIPE3, PCDHB1, RP11-286N22.8, CHGB, HTN1, AMD1P4, ZNF519, RND1, KIF6, MTCYBP9, HCAR1,
RBM22P2, ZSCAN5DP, BCL2L15, MOBP, RP11-551L14.4, TLCD2, OR10J8P, INO80C, MRPS17P1, ZFP42, INGX, ADGRF1, IGFL4, CACNA1A, CHFR, ZNF716, RP11-440L16.1, SULT2A1, PROSER3, HES2, GNAT3, MARVELD3, HAMP, GPR157, TRIM73,
RP11-788M5.3, TMEM134, ELAVL2, CPT1C, KCNJ6, NPFFR1, POTEB3, ATP6V0D2, LRRC49, KCNG1, GEMIN6, CATSPERG, RP11-3J11.1, TMEM130, SLC16A10, TNFRSF9, ANKS1B, BCAS4, HSD17B2, IZUMO2, P3H4, FLJ42102, AC008694.3, ZNF385C, RP11-124D2.7,
CCDC157, ZNF843, SIAH1P1, UCP3, GPR153, TMC2, NME7, CCL16, SHISA9, FAXC, SPATA6L, PARD6G, CX3CL1, SLC4A8, HMCN2, BMPR1A, PLA2G4C, FRK, IPO7P2, PCDHA4, CREG2, AC110926.4, KCNH5, GYG2P1, AC009950.1,
WNT9B, KCNJ11, FGF13, RPP14, TTLL9, ZBTB8A, HMGCLL1, RNF207, ODAPH, XKR9, AC106901.1, TRAV2, GINS3, CYB5R4, MOCOS, POTEC, PRKN, SLC36A2, CYP27C1, ACBD7, GP2, MIPOL1, SLC22A25, OR2T34, SEC14L6,
HINFP, SLC1A6, IFT22, TLCD3B, APBA3, ZC3H12B, IVL, CLEC4C, DOC2A, FER1L4, FAM227A, GARIN3, ADH1B, HAP1, SOX13, SLC35E3, SCRG1, SMAGP, MYORG, CDKL5, NDST3, BNIP3P28, HERC2P8, TRIM16L, STAC2,
MTND4P19, MYH7B, RPAP2, DSG3, CBLL2, ACOT11, RSPH10B2, LYPD5, TMEM120B, MKRN9P, AC008132.13, RP11-231P20.2, CCDC90B, RSPH10B, KCNV1, TEX9, FBLIM1, TACC2, MDS2, RILPL1, ZNF383, RP11-382D8.5, GTF2IRD2, PCDHGA5, SH2D3A

Transcription factor: DMBX1 (diencephalon/mesencephalon homeobox 1)
